Organism: Homo sapiens
Source: Probes & Drugs

Targets (4):
- HDAC2 (histone deacetylase 2): cellular pActivity 5.59
- PDE5A (phosphodiesterase 5A): cellular pActivity 9.0
- HDAC1 (histone deacetylase 1): cellular pActivity 6.49
- HDAC6 (histone deacetylase 6): cellular pActivity 7.38

Compound: PD134686
